MOGS-CDG
Homo sapiens, Orphanet rare diseases and associated genes

MOGS-CDG is a form of congenital disorders of N-linked glycosylation characterized by generalized hypotonia, craniofacial dysmorphism (prominent occiput, short palpebral fissures, long eyelashes, broad nose, high arched palate , retrognathia), hypoplastic genitalia, seizures, feeding difficulties, hypoventilation, severe hypogammaglobulinemia with generalized edema, and increased resistance to particular viral infections (particularly to enveloped viruses). The disease is caused by loss-of-function mutations in the gene  MOGS  (2p13.1).

Identifier: ORPHA:79330
Parent terms: is a Disorder of protein N-glycosylation; is a Congenital disorder of glycosylation with epilepsy as a major feature; is a Rare syndromic intellectual disability without multiple congenital anomalies/dysmorphic syndrome; is a Congenital disorder of glycosylation with hepatic involvement; is a Common variable immunodeficiency phenotype due to germinal monogenic mutation

Associated genes (1):
- MOGS (mannosyl-oligosaccharide glucosidase): disease-causing germline mutation(s) (loss of function), PMID:20301507
